Organism: Homo sapiens
Source: miEAA, NPInter mature

microRNAs (7):
- hsa-miR-138-2-3p
- hsa-miR-23b-3p
- hsa-miR-130a-3p
- hsa-miR-23a-3p
- hsa-miR-877-3p
- hsa-miR-433-3p
- hsa-miR-23c

microRNA set: RP11-103J17.2
